# immunodeficiency 73c with defective neutrophil chemotaxis and hypogammaglobulinemia

Organism: Homo sapiens
Source: GenCC gene-disease validity submissions

Genes (1):
- RAC2 (Rac family small GTPase 2): limited (autosomal recessive, Ambry Genetics); moderate (autosomal recessive, ClinGen) PMID:2189110 PMID:11907095; strong (autosomal recessive, Labcorp Genetics (formerly Invitae)) PMID:25512081 PMID:29921932; strong (autosomal recessive, PanelApp Australia) PMID:10072071 PMID:10758162

Identifier: MONDO:0033555
